# Frontotemporal dementia

Organism: Homo sapiens
Source: Enrichr library Rare Diseases AutoRIF ARCHS4 Predictions
Set type: genes associated with a disease
Resource: https://amp.pharm.mssm.edu/geneshot/

Genes (200):
ABCA2, ABHD12, ABR, ACAP3, ACP2, ADGRB2, AGAP3, AGPAT3, AKT1S1, ANAPC2, ANKRD52, AP1B1, AP2B1, AP2M1, AP3D1, APH1A, ARF3, ARHGEF10L, ARHGEF11, ARHGEF2, ARL8A, ASPNAT, ATN1, ATP6V0C, ATRN,
ATXN2L, ATXN7L3, BAG6, BLTP2, BRSK1, BSG, CALM3, CAMTA2, CARM1, CCAR2, CD81, CDC37, CDC42BPB, CDK16, CENPB, CHERP, CHMP4B, CLCN7, CLIP2, CLPTM1, CLSTN3, CLUH, CMTR1, CNOT3, CTSD,
CTSZ, DAGLA, DCTN1, DHX38, DLG4, DNAJB2, DNAJC5, DNM2, DYNLL2, EIF3B, EIF4G1, EIF4H, ELK1, ERF, FAM168A, FAM168B, FBXL19, FLII, GAA, GAK, GANAB, GAS7, GDI1, GIT1, GLYR1,
GNB1, GNB2, GNL1, GRINA, GSK3A, HCN2, HIRA, HNRNPL, HNRNPUL1, HNRNPUL2, HTT, IGSF8, ILRUN, INF2, INTS1, ITPK1, KDM5C, KHSRP, KLC2, KLF16, LAMP1, LONP1, MAFG, MAN2B1, MAP3K10,
MAP4, MAPKAPK2, MAPRE3, MFN2, MGAT1, MGAT4B, MINK1, MPRIP, MTSS2, MYO9B, NACC1, NACC2, NCDN, NCOR2, NCS1, NELFB, NEURL4, NFE2L1, NOP9, NUCB1, OGFR, PDXK, PHRF1, PI4KA, PIP5K1C,
PKM, PLD3, PLEKHM2, PNPLA6, POLR2A, PPFIA3, PPIF, PPP1R12C, PPP1R9B, PPP3R1, PRKACA, PRKAR1B, PRKCSH, PRPF19, PRPF8, PRRC2A, PSAP, PSMD3, PTPA, PTPN23, RAB35, RAB5C, RALGDS, RANGAP1, RAPGEF1,
REXO1, RNF40, RUSF1, SAFB, SART1, SBF1, SCAF1, SCYL1, SDF4, SEC61A1, SENP3, SGTA, SIRPA, SLC25A23, SLC27A4, SLC4A2, SMG5, SPTAN1, SRC, SREBF2, STRN4, SUPT5H, SUPT6H, SZRD1, TAOK2,
TBC1D9B, TEF, TFE3, TMEM259, TMEM63B, TNPO2, TOLLIP, TOM1, TPCN1, TTYH3, U2AF2, UBA1, UBTF, UPF1, USF2, USP19, USP5, VAC14, WBP2, XAB2, YKT6, YWHAG, YWHAH, ZC3H7B, ZDHHC5
